Organism: Homo sapiens
Source: Enrichr library lncHUB lncRNA Co-Expression
Set type: genes whose expression correlates most with the named gene across public RNA-seq samples
Resource: https://amp.pharm.mssm.edu/lnchub/

Genes (100):
NAIP, CCDC62, EBLN2, NPIPB5, S100Z, GOLGA8R, ARL17A, ANKRD44, OGT, CARD8, NUDT13, C11orf21, TNRC6B, BTBD18, AGO3, C11orf65, TSSK4, MPHOSPH9, ATP8B4, SMIM8, NKTR, NCKAP1L, POLG2, ATG16L2, NPIPB3,
GAPT, TSSK3, GCNT7, ZNF66, RSKR, LRRC37A2, CARF, ZNF852, TEX52, GOLGA8H, ZNF546, SPDYE9, MSH5, NPIPB8, TEC, ANKRD36B, ANKAR, RGS18, ZNF782, ZNF439, SPDYE5, NUTM2G, RC3H1, TAS2R46, GAB3,
SPDYE2, CD160, SPDYE17, ZBTB37, NPIPB2, ABHD18, CCDC200, SPN, SPDYE16, ZNF717, SPDYE6, MDM4, C6orf163, IKZF1, NPIPB9, GOLGA8Q, ATXN3, PDE6C, SPDYE21, SUMO4, ITGA4, SPDYE8, INO80D, OCLM, RAB37,
ARL17B, LRRC37A, SPDYE3, ZMYM6, GOLGA8N, GOLGA8K, ZNF891, CNTRL, HSH2D, POU5F2, N4BP2L2, SPDYE2B, ANKRD36, ZNF141, DNAH1, ZNF808, NPIPB6, ZNF169, SPDYE1, ZNF506, ZNF26, NFE2, FAM186B, SETDB2, ARRDC5

Set: SEPSECS-AS1
